Set: mmu-miR-28c
Species: Mus musculus
Database: Enrichr library miRTarBase 2017
Set type: experimentally supported targets of a microRNA
Resource: http://mirtarbase.mbc.nctu.edu.tw/

Genes (9):
Tns4, Timm17b, Tars2, Slc7a2, Tmppe, Ccdc78, Nr3c1, SLX1A, Pld5
